Phenotype: chemical compound accumulation: increased (phosphatidylglycerol)
Species: Saccharomyces cerevisiae S288C
Database: Saccharomyces Genome Database phenotype annotations
Parent terms: is a chemical compound accumulation: increased

Genes whose perturbation gives this phenotype (5):
- CLD1 (carboxylic ester hydrolase): null, classical genetics, microaerobic conditions, loss of cardiolipin is coupled with increased levels of phosphatidylglycerol in the null mutant cult PMID:39038656
- CRD1 (cardiolipin synthase): overexpression, classical genetics, 5-fold increase in phosphatidylglycerol levels relative to wt PMID:9614098; null, classical genetics, in mitochondria PMID:24285538; null, classical genetics, increased levels of phosphatidylglycerol in mitochondrial membranes relative to wt cells PMID:36377885
- DDL1 (putative carboxylic ester hydrolase): null, classical genetics, aerobic conditions, increased PG levels in the null mutant cultured under aerobic conditions PMID:39038656
- PGC1 (phosphatidylglycerol phospholipase): null, classical genetics PMID:26482708; null, classical genetics, increased levels of phosphatidylglycerol in mitochondrial membranes relative to wt cells; levels acc PMID:36377885
- TAZ1 (lysophosphatidylcholine acyltransferase): null, classical genetics, microaerobic conditions, loss of cardiolipin is coupled with increased levels of phosphatidylglycerol in the null mutant cult PMID:39038656
